Organism: Homo sapiens
Source: Enrichr library ENCODE TF ChIP-seq 2015
Set type: target genes near binding peaks of a transcription factor in ChIP experiments
Resource: http://genome.ucsc.edu/ENCODE/downloads.html

Genes (1303):
AARSD1, ABCB6, ABCD1, ABHD10, ABHD13, ABHD5, ABRAXAS2, ABT1, ACAD9, ACAT1, ACKR3, ACLY, ACP2, ACSF3, ACTL6A, ADAM22, ADAM8, ADARB2, ADAT2, ADH5, ADPRS, AEBP2, AFG2A, AFG2B, AGGF1,
AGL, AGPS, AHSA1, AICDA, AIP, AKAP17A, AKIRIN1, ALG10B, ALG11, ALG5, ALG8, ALKBH1, AMDHD2, ANAPC10, ANGEL1, ANKRD13C, ANKRD36B, ANKRD40, ANO6, ANXA11, AP1AR, AP2B1, AP3B1, AP5S1, APMAP,
APOBEC3C, AREL1, ARF1, ARF3, ARF6, ARFGEF2, ARFIP2, ARGLU1, ARHGAP30, ARHGDIB, ARK2N, ARL14EP, ARL5A, ARL6IP1, ARMC1, ARPC1A, ARPC3, ARSK, ASB1, ASPSCR1, ATAD1, ATAD2, ATF6, ATF6B, ATG14,
ATG4D, ATG5, ATP1A1, ATP5MC1, ATP5MC3, ATP5MK, ATP6V0A2, ATP6V0E1, ATPAF2, ATR, B4GALT1, B4GALT4, BABAM1, BAK1, BASP1, BATF, BAZ1B, BBS10, BBS4, BCAS2, BCKDHA, BCKDHB, BCL2L11, BCL3, BEX4,
BIN2, BIRC2, BIRC6, BLNK, BLTP3A, BMS1P4, BNIP1, BNIP3, BOLA3, BPGM, BRCA2, BRF2, BRK1, BTBD10, BTF3, C12orf60, C17orf75, C1D, C1orf52, C9orf78, CAB39, CABLES1, CALCOCO2, CALCRL, CALM1,
CALR, CAMK1D, CAMLG, CANT1, CATSPERE, CBX4, CCDC117, CCDC121, CCDC7, CCDC71, CCNG1, CCNK, CCT8, CCZ1B, CD274, CD37, CD38, CD69, CD80, CDC26, CDC37L1, CDC40, CDC42SE2, CDC6, CDK12,
CDK5RAP1, CDK5RAP2, CDK6, CDKAL1, CDR2, CENPK, CEP68, CFAP20, CFAP410, CGAS, CGGBP1, CHCHD1, CHCHD2, CHCHD5, CHD4, CHIC2, CHMP1B, CHSY1, CHTF8, CIAO3, CIITA, CIP2A, CITED2, CLEC17A, CLNK,
CLNS1A, CLTA, CNOT11, CNOT3, CNOT9, COA1, COA3, COA5, COA6, COASY, COG3, COG8, COMMD1, COMMD2, COMMD4, COPS7A, COQ5, COQ9, CORO1C, COTL1, COX11, COX16, COX4I1, COX5B, COX6B1,
COX7A2L, CPNE1, CPSF6, CRBN, CSGALNACT2, CSNK1G3, CSRNP1, CSTF2, CSTF3, CSTPP1, CTDP1, CTNS, CTSH, CUL4A, CUTC, CWC15, CWF19L1, CXCR3, CYB5B, CYC1, CYSTM1, DAPP1, DBI, DCAF15, DCAF6,
DCK, DCP1A, DCTN5, DCTN6, DCUN1D5, DDA1, DDHD2, DDTL, DDX27, DDX39A, DDX41, DDX47, DDX51, DDX54, DENND10, DENND10P1, DENR, DESI1, DHX15, DHX35, DHX38, DHX58, DLGAP1-AS1, DLL4, DLST,
DNAJA1, DNAJA2, DNAJB2, DNAJC24, DNTTIP2, DOCK8, DPH1, DPH5, DPH7, DRG2, DSTYK, DUS1L, DUS4L, DUSP1, DUSP12, DUSP2, DYNC1LI2, DYNLT2, DYRK3, E2F6, EAF1, ECD, ECE2, EDC4, EDF1,
EEF2K, EFNA4, EIF2B1, EIF2S2, EIF3F, EIF3H, EIF3M, EIF4EBP2, EIF4EBP3, EIF5B, EIF6, ELAC2, ELOC, ELP4, EMC3, EMG1, EOLA2, EPHB1, EPN2, ERAL1, ERBB2, ERCC8, ERGIC2, ERICH6, ERLEC1,
ERV3-1, ETFA, ETHE1, ETV5, EXO5, EXOC2, EXOC4, EXOC7, EXOSC1, EXOSC2, EXOSC7, EYA3, F8A1, F8A2, F8A3, FAF1, FAHD2A, FAM111B, FAM117A, FAM120AOS, FAM120B, FAM149B1, FAM162A, FAM219A, FAM227B,
FAM43A, FAM86EP, FAM86HP, FANCM, FARP2, FARSA, FASTKD4, FASTKD5, FAU, FBXO22, FBXO28, FBXO4, FCF1, FEM1A, FIBP, FIS1, FKBP2, FLAD1, FLNB, FNDC3B, FNIP1, FOS, FOSB, FOXO1, FOXRED2,
FSAF1, FSCN1, FTL, FYCO1, FYRD1, FZR1, G2E3, GADD45B, GALT, GATB, GATD1, GDAP2, GEMIN5, GEMIN7, GEMIN8, GET3, GFM2, GFPT1, GHRL, GLCCI1, GLCE, GLOD4, GLRX3, GLRX5, GNAI3,
GNB1, GNB1L, GNPAT, GNPDA2, GOLGA4, GOLPH3, GOPC, GOSR1, GPALPP1, GPATCH2, GPATCH3, GPX1, GRAP, GRAP2, GRAPL, GRHPR, GRPEL2, GSPT2, GTF2H1, GTF2H2, GTPBP4, GTSE1-DT, GUSBP1, H1-10, H1-10-AS1,
H2AC14, H2AC19, H2AC7, H2AJ, H2BC10, H2BC9, H3C1, H3C3, H3C4, H4C1, H4C2, H4C4, H4C5, H6PD, HAPSTR1, HARS1, HAUS6, HAX1, HBP1, HDAC2, HDDC3, HDHD2, HELB, HELQ, HELZ,
HERC1, HERPUD2, HIC2, HIF1AN, HIGD2B, HINT2, HIVEP2, HLA-DQA1, HM13, HMGB1, HNRNPAB, HNRNPH1, HNRNPM, HOTAIRM1, HP1BP3, HPDL, HPS6, HSBP1, HSD17B11, HSD17B7P2, HSF1, HSF2BP, HTT, IARS1, IDH2,
IDH3B, IDS, IER3, IER5L, IFI30, IFI44L, IFT56, IGFLR1, IL10RA, IL2RB, IL2RG, ILF2, INTS1, INTS5, INTS6L, IPO4, IQCB1, IRF8, ISOC1, ITCH, ITGB3BP, ITGB7, ITPA, ITPR1, ITPR2,
JMJD1C, JPX, JRK, JUNB, JUND, KAT6B, KCNN3, KCTD5, KDM2A, KDM4B, KHDRBS1, KIAA1143, KIAA2013, KICS2, KIF15, KIFBP, KLF12, KLHL12, KLHL20, KLHL24, KLHL26, KLHL7, KLHL8, KMT5C, KPNA2,
KPNA6, KRAS, KRI1, KRR1, KYAT1, L3MBTL2, LARP1B, LARS2, LAX1, LDAH, LEMD2, LEMD3, LEO1, LGALS9, LHFPL1, LIN7C, LINC00265, LINC01547, LLPH, LMBRD2, LMTK2, LNPK, LOC100131234, LOC100268168, LOC100287015,
LOC100288069, LOC100289361, LOC100289561, LOC100505549, LOC100505687, LOC100505826, LOC100505894, LOC100506746, LOC100506866, LOC100507250, LOC100507634, LOC100630923, LOC147804, LOC202781, LOC284648, LOC285972, LOC401397, LOC401588, LOC642826, LOC652276, LOC728613, LOC730101, LRRC40, LRRC47, LRRC58,
LRWD1, LSM10, LUC7L3, LUZP1, LY9, LYAR, LYN, MAD1L1, MAGOHB, MAML1, MAN1A1, MAP1LC3B, MAP1S, MAP2K3, MAP3K4, MAP3K7, MAP4, MAPK1IP1L, MAPKAP1, MARCKSL1, MAX, MBP, MCCC2, MCPH1, MCRS1,
MED15, MED21, MED23, MED27, MED6, MED8, METRNL, METTL18, METTL23, METTL25, METTL2A, METTL2B, METTL3, METTL6, MGC72080, MINDY3, MIOS, MIR1538, MIR2110, MIR3180-1, MIR3180-2, MIR3917, MIR3928, MIR4513, MIR4736,
MIR564, MIR611, MITD1, MIX23, MKNK2, MMP17, MNAT1, MNT, MOB3A, MON2, MORC3, MPI, MPLKIP, MPV17L2, MRE11, MRFAP1, MRM1, MRM2, MRPL11, MRPL15, MRPL18, MRPL21, MRPL22, MRPL30, MRPL35,
MRPL37, MRPL39, MRPL43, MRPL44, MRPL47, MRPL49, MRPL52, MRPL55, MRPS10, MRPS14, MRPS15, MRPS16, MRPS17, MRPS18A, MRPS2, MRPS27, MRPS31, MRPS34, MRPS9, MRTFA, MRTO4, MS4A1, MT1X, MTDH, MTERF1,
MTERF4, MTF1, MTHFD2L, MTHFSD, MTR, MXD1, MYBL2, MYO6, MZB1, N4BP3, NAGPA, NARS1, NAT9, NBAS, NBPF11, NCF1, NCF1B, NCF1C, NCKAP1L, NCOA3, NDOR1, NDUFA1, NDUFA13, NDUFAB1, NDUFB10,
NDUFB6, NDUFS3, NDUFS6, NDUFV3, NEAT1, NECAP2, NFATC2IP, NFKB1, NFX1, NGDN, NIPA2, NIPSNAP2, NIT1, NIT2, NKAP, NKAPD1, NLRP1, NME1, NME1-NME2, NOA1, NOAZFP, NOL10, NOL6, NOL7, NOMO2,
NOMO3, NOP14, NOP53, NOP58, NOSIP, NOTCH2, NOTCH2NLA, NPHP3-AS1, NPLOC4, NPM3, NPRL3, NSDHL, NSL1, NSMCE1, NSMCE3, NSUN5, NSUN5P2, NUDCD2, NUDCD3, NUDT1, NUDT21, NUDT9, NUFIP1, NUP54, NUS1,
NXF1, OAS2, OAZ1, OGA, OGFOD3, OGT, OIP5, OIP5-AS1, OPA1, OPN3, ORAI1, ORC3, OTUD7B, PABPC4, PACSIN2, PAG1, PAIP2, PAK4, PALB2, PANK4, PARL, PCBD2, PCNP, PDCD2L, PDCD7,
PDE12, PDIA3, PDLIM1, PDLIM5, PDLIM7, PDSS2, PDZD8, PEBP1, PER1, PET117, PEX14, PEX26, PEX6, PFDN1, PGAM1, PHAX, PHF21A, PI4KAP2, PICK1, PIGG, PIGL, PIGT, PIGY, PIK3C3, PIK3R6,
PINX1, PIP4K2A, PIP4K2C, PITHD1, PLAGL2, PLEKHM3, PLEKHO1, PLEKHO2, PMS2P3, PNN, PNP, PNRC1, POFUT3, POGLUT1, POLD3, POLDIP2, POLE, POLG2, POLL, POLR1E, POLR1F, POLR2C, POLR2H, POLR2M, POLR3A,
POLR3C, POLR3D, POLR3F, POLR3GL, POM121, POM121C, POMZP3, POP1, POP5, POP7, POR, PPARGC1B, PPDPF, PPIE, PPIF, PPP1R12B, PPP1R15A, PPP1R3E, PPP1R7, PPP6R2, PQBP1, PRELID3A, PRIM2, PRKCB, PRMT3,
PRMT6, PRMT7, PRORSD1P, PRPF18, PRPF4, PRPSAP2, PSIP1, PSMB4, PSMB6, PSMB7, PSMC1, PSMC3IP, PSMC6, PSMD11, PSMD12, PSMD4, PSMD5, PSMD6, PSMG3, PSMG3-AS1, PTPN22, PTPRCAP, PTTG1, PURA, PYCR2,
PYGO2, QARS, QRICH1, R3HCC1, R3HCC1L, RAB11A, RAB7A, RABEP1, RABL3, RABL6, RAD50, RAF1, RANBP6, RAP2B, RARS1, RARS2, RASA2, RASGRP1, RASSF5, RB1, RB1CC1, RBBP6, RBL1, RBM12, RBM14,
RBM14-RBM4, RBM15B, RBM18, RBM45, RBM8A, RCHY1, RCOR1, RELT, REV3L, RFC5, RFT1, RGL2, RGPD5, RGS16, RGS2, RHOB, RHOT2, RHOV, RING1, RIOX1, RLF, RMND5B, RNASEH1, RNASEH1-DT, RND1,
RNF10, RNF114, RNF26, RNF4, ROMO1, RPF2, RPL13, RPL14, RPL18, RPL26L1, RPL3, RPL30, RPL34, RPL36AL, RPLP0, RPP25L, RPP38-DT, RPS11, RPS14, RPS16, RPS17, RPS27, RPS28, RPS3A, RPSA,
RPTOR, RRAGA, RRN3, RRP15, RRP7BP, RRP8, RSL24D1, RTN4IP1, RTRAF, RUNDC1, RUNX3, RUSF1, RWDD4, SAMD8, SAMSN1, SAP30BP, SAP30L-AS1, SASH3, SAT1, SBNO2, SCARNA2, SCNM1, SCYL3, SDHAF1, SDHC,
SEC11C, SEC16A, SEC22B, SEC23A, SECISBP2L, SEMA6A, SEPTIN11, SERINC1, SERTAD2, SESN2, SETX, SF3A3, SF3B3, SFT2D2, SGPP1, SHB, SHKBP1, SHLD1, SIKE1, SIN3B, SKA3, SKAP2, SKIC8, SLAMF7, SLBP,
SLC1A4, SLC1A5, SLC25A16, SLC25A36, SLC25A4, SLC30A6, SLC30A9, SLC35G1, SLC38A10, SLC5A3, SLC7A11, SLIRP, SLTM, SMAD3, SMAD4, SMAP2, SMC3, SMC5, SMG6, SMG8, SMIM15, SMTN, SMU1, SMYD5, SNAI1,
SNHG1, SNHG11, SNHG29, SNHG7, SNRNP48, SNRPB2, SNURF, SNX19, SNX3, SNX5, SOCS1, SOX4, SOX9, SP100, SP140, SP140L, SPAG7, SPATA2, SPC24, SPCS2, SPG7, SPIN3, SPRING1, SPRTN, SPRYD4,
SPTAN1, SPTLC1, SQOR, SRBD1, SRFBP1, SRP14, SRP68, SRRT, SRSF11, SRSF9, SS18L2, SSRP1, STK4, STMP1, STRADA, STRIP1, STX18, STXBP2, STYXL1, SUFU, SUPT4H1, SURF1, SYAP1, SYNRG, SYS1-DBNDD2,
TACO1, TAF13, TAF2, TAF4B, TANK, TATDN3, TBC1D19, TBCE, TBCEL, TBK1, TCEA1, TCIRG1, TDG, TEFM, TERF2, TESK2, TEX10, TEX30, TEX9, TFPT, TGFB1, THADA, THAP5, THAP6, THOP1,
THSD1P1, TICAM1, TIGAR, TIMM23, TIMM29, TIMM44, TIMMDC1, TINF2, TLE3, TLE4, TM2D3, TM9SF1, TMED3, TMED4, TMEM101, TMEM126A, TMEM128, TMEM131L, TMEM14A, TMEM161B, TMEM165, TMEM179B, TMEM18, TMEM243, TMEM245,
TMEM260, TMEM267, TMEM42, TMEM94, TMPO, TMSB10, TNFRSF10D, TNFRSF13C, TNFRSF17, TNFRSF1B, TNFSF9, TNPO1, TOMM22, TOMM7, TOP3B, TOR1A, TOR1AIP2, TPCN1, TPGS1, TPRKB, TRA2A, TRAFD1, TRAP1, TRAPPC6B, TRAPPC8,
TRIAP1, TRIB1, TRIM11, TRIM25, TRIM28, TRIM38, TRIM56, TRMT10C, TRNT1, TRPC4AP, TSFM, TSLIG3C, TSR3, TTC1, TTC4, TTF1, TTI1, TTPAL, TUBGCP3, TUBGCP5, TUT7, TWF1, TWNK, TXLNG, TYK2,
U2AF1, UBA1, UBA2, UBA52, UBAP2, UBE2A, UBE2D1, UBE2T, UBE2W, UBE2Z, UBE3A, UBE4A, UBL5, UBOX5, UBR1, UBR7, UBXN1, UBXN8, UGGT1, UHRF1, UIMC1, UMPS, UNC45A, USE1, USP10,
USP11, USP21, USP30, USP4, UTP18, UTP4, UTP6, VASH2, VASP, VAV1, VBP1, VCPKMT, VIRMA, VPS25, VPS33A, VPS33B, VPS39, VPS51, VPS53, VPS72, VRK1, VTA1, VTI1A, VWA5A, WAS,
WASHC2C, WASHC5, WDFY1, WDR24, WDR25, WDR31, WDR43, WDR48, WDR70, WRAP53, WSB1, XIST, XPO1, XRCC5, XRRA1, XTBD1, YIPF3, YKT6, YLPM1, ZBED8L, ZBTB17, ZBTB40, ZBTB43, ZBTB48, ZBTB49,
ZC3H11A, ZC3H12A, ZC3H15, ZC3H7B, ZC3HAV1L, ZCCHC4, ZCCHC8, ZCCHC9, ZDHHC13, ZFAND2A, ZFAT, ZFP41, ZKSCAN1, ZKSCAN3, ZKSCAN7, ZKSCAN8, ZMAT2, ZNF12, ZNF136, ZNF141, ZNF148, ZNF17, ZNF174, ZNF182, ZNF23,
ZNF26, ZNF264, ZNF266, ZNF281, ZNF3, ZNF321P, ZNF324, ZNF326, ZNF333, ZNF346, ZNF350, ZNF354A, ZNF367, ZNF397, ZNF429, ZNF445, ZNF461, ZNF468, ZNF484, ZNF485, ZNF490, ZNF491, ZNF493, ZNF516, ZNF517,
ZNF519, ZNF566, ZNF572, ZNF573, ZNF585B, ZNF586, ZNF593, ZNF605, ZNF611, ZNF621, ZNF627, ZNF707, ZNF714, ZNF761, ZNF770, ZNF771, ZNF773, ZNF784, ZNF808, ZNF845, ZNF846, ZNF875, ZNHIT3, ZNHIT6, ZPR1,
ZSCAN21, ZSCAN23, ZSWIM1

Gene list: TAF1 GM12878 hg19
